Gene set: pdlim1
Species: Homo sapiens
Database: Harmonizome dataset GeneRIF Biological Term Annotations
Description: PDZ and LIM domain 1. This gene encodes a member of the enigma protein family. The protein contains two protein interacting domains, a PDZ domain at the amino terminal end and one to three LIM domains at the carboxyl terminal. It is a cytoplasmic protein associated with the cytoskeleton. The protein may function as an adapter to bring other LIM-interacting proteins to the cytoskeleton. Pseudogenes associated with this gene are located on chromosomes 3, 14 and 17. [provided by RefSeq, Oct 2012] (NCBI Entrez Gene Database, 9124)
Set type: biological term
Association: gene-biological term associations from literature-supported statements describing functions of genes
Measurement: association by literature curation

Genes (2):
- PDLIM1 (PDZ and LIM domain 1)
- EGFR (epidermal growth factor receptor)
